Organism: Homo sapiens
Source: GenCC gene-disease validity submissions

Genes (1):
- EIF2AK4 (eukaryotic translation initiation factor 2 alpha kinase 4): strong (autosomal recessive, Labcorp Genetics (formerly Invitae)) PMID:12215525 PMID:24310610; supportive (autosomal dominant, Orphanet) PMID:24135949; strong (autosomal recessive, PanelApp Australia) PMID:24135949 PMID:24292273

Disease: pulmonary venoocclusive disease 2
Identifier: MONDO:0009329
